GO term: inferior endocardial cushion morphogenesis
Species: Canis lupus familiaris
Database: Gene Ontology annotations
Description: The developmental process by which an inferior endocardial cushion is generated and organized.
Identifier: GO:1905317
Synonyms: ventral endocardial cushion morphogenesis
Parent terms: is a endocardial cushion morphogenesis
Aspect: biological process
Evidence codes: IEA electronic annotation

Genes annotated directly (1):
- TGFBR2 (transforming growth factor beta receptor 2): involved in, IEA
